# Liang-Wang Syndrome

Organism: Rattus norvegicus
Source: Rat Genome Database disease ontology annotations
Evidence codes: ISO sequence orthology

Genes annotated directly (1):
- Kcnma1 (potassium calcium-activated channel subfamily M alpha 1): ISO from OMIM; ISO from ClinVar PMID:25741868

Identifier: DOID:9008959
Synonyms: LIWAS
Parent terms: is a syndrome; is a Neurodevelopmental Disorders
